# CTP metabolic process

Organism: Sus scrofa
Source: Gene Ontology annotations
Aspect: biological process
Evidence codes: IBA biological aspect of ancestor; IEA electronic annotation

The chemical reactions and pathways involving CTP, cytidine triphosphate.

Genes annotated directly (2):
- ENTPD7 (ectonucleoside triphosphate diphosphohydrolase 7): involved in, IBA
- ENTPD4 (ectonucleoside triphosphate diphosphohydrolase 4): involved in, IBA; IEA

Further genes annotated to more specific terms (15):
A0A5G2QF48, CAD, CTPS1, CTPS2, NME1, NME2, NME3, NME4, NME5, NME6, NME7, NME9, UCK1, UCK2, UCKL1

Identifier: GO:0046036
Synonyms: CTP metabolism
Parent terms: is a nucleoside triphosphate metabolic process; is a pyrimidine ribonucleoside triphosphate metabolic process; is a pyrimidine ribonucleotide metabolic process
Child terms with annotated genes: CTP biosynthetic process (15); CTP catabolic process (1)
